# NFIA

Organism: Homo sapiens
Source: miEAA, NPInter mature

microRNAs (106):
hsa-miR-520a-3p, hsa-miR-139-3p, hsa-miR-548a-5p, hsa-miR-33a-3p, hsa-miR-29b-2-5p, hsa-miR-301a-3p, hsa-miR-25-3p, hsa-miR-335-3p, hsa-miR-216a-3p, hsa-miR-142-3p, hsa-miR-302b-3p, hsa-miR-23c, hsa-miR-129-2-3p, hsa-miR-362-3p, hsa-miR-922, hsa-miR-548j-5p, hsa-miR-429, hsa-miR-3153, hsa-miR-155-3p, hsa-miR-100-5p, hsa-miR-548d-3p, hsa-miR-5590-3p, hsa-miR-520d-3p, hsa-miR-200b-3p, hsa-miR-302d-3p,
hsa-miR-19b-1-5p, hsa-miR-517c-3p, hsa-miR-381-3p, hsa-miR-141-3p, hsa-miR-128-3p, hsa-miR-517-5p, hsa-miR-190a-5p, hsa-miR-488-3p, hsa-miR-338-3p, hsa-miR-367-3p, hsa-miR-212-3p, hsa-miR-200a-3p, hsa-miR-548l, hsa-miR-29a-3p, hsa-miR-107, hsa-miR-92a-1-5p, hsa-miR-19a-3p, hsa-miR-23b-3p, hsa-miR-548k, hsa-miR-3121-3p, hsa-miR-548p, hsa-miR-124-3p, hsa-miR-1275, hsa-miR-605-5p, hsa-miR-103a-2-5p,
hsa-miR-153-3p, hsa-miR-548h-5p, hsa-miR-302e, hsa-miR-363-3p, hsa-miR-130a-3p, hsa-miR-485-3p, hsa-miR-190b-5p, hsa-miR-361-3p, hsa-miR-548i, hsa-miR-520f-3p, hsa-miR-132-3p, hsa-miR-27b-3p, hsa-miR-193b-3p, hsa-miR-759, hsa-miR-300, hsa-miR-548w, hsa-miR-454-3p, hsa-miR-589-3p, hsa-miR-548b-3p, hsa-miR-372-3p, hsa-miR-92b-3p, hsa-miR-520b-3p, hsa-miR-9-3p, hsa-miR-539-5p, hsa-miR-3175,
hsa-miR-133a-3p, hsa-miR-499a-3p, hsa-miR-31-3p, hsa-miR-365a-3p, hsa-miR-129-1-3p, hsa-miR-27a-3p, hsa-miR-548u, hsa-miR-4325, hsa-miR-29c-3p, hsa-miR-2114-3p, hsa-miR-133b, hsa-miR-544a, hsa-miR-32-3p, hsa-miR-302f, hsa-miR-3148, hsa-miR-2115-3p, hsa-miR-586, hsa-miR-365b-3p, hsa-miR-34c-3p, hsa-miR-302c-3p, hsa-miR-23a-3p, hsa-miR-373-3p, hsa-miR-302a-3p, hsa-miR-4307, hsa-miR-495-3p,
hsa-miR-200c-3p, hsa-miR-3681-3p, hsa-miR-559, hsa-miR-520e-3p, hsa-miR-548c-3p, hsa-miR-520c-3p
